# regulation of RNA splicing (GO:0043484)

Organism: Danio rerio
Source: FishEnrichr library GO Biological Process GeneRIF Predicted zscore
Set type: genes predicted for the term from their co-expression with genes already linked to it

Genes (119):
actl6a akap12b apela arf5 asb11 aspm asz1 atp2b1a aurka avd bmp2b bmp7a brd2a ccnd1 ccne1 cdc25b cdh1 cdk2 cdk9 cdt1 cenpw cfdp1 chd7 cnot8 ctcf
ctnna1 cxcr4a cyp26a1 ddx27 ddx39ab desi2 dhfr dhx16 dkc1 dtl dvl2 eif4ebp3l elavl1a esco2 etv4 ezh2 fbl foxh1 gdf3 gdf9 gna13b gspt1l hcfc1a hdac1 her5
her7 id1 irag2 itga5 kri1 larp7 lbr leo1 lpar2b mapk14a med24 metap2b mych nanog ncapd2 ncaph nipblb nolc1 nucleolin orai1b pak4 pcna pias4a pip5k1aa plrg1
porcnl pou5f3 prim1 prmt5 prmt6 prps1a rac1a racgap1 rad21a rap1aa rarab ror2 ruvbl1 ryk sae1 sall4 slc16a1b slc43a1a smad5 smarca4a smyd5 snai1a snu13b snw1 sox11b
sox19a sox3 sp5l ssrp1a stm tbp tbx16 tdgf1 tnpo2a tor1 tp53 ttk uhrf1 unga vgll4l vox vrtn wdr18 wnt11
